Gene list: PSMG1
Species: Homo sapiens
Database: Harmonizome dataset Pathway Commons Protein-Protein Interactions
Description: proteasome (prosome, macropain) assembly chaperone 1.  (NCBI Entrez Gene Database, 8624)
Link: http://www.ncbi.nlm.nih.gov/gene/8624
Set type: interacting protein
Association: protein-protein associations from low-throughput or high-throughput protein-protein interaction data
Measurement: association by data aggregation

Genes (417):
AARS1, ABCF1, ACACA, ACLY, ACO1, ACOT13, ACTBL2, ACTN4, ACTR3, AFDN, AHNAK, AIMP2, AKR1C1, ALDH1B1, ALDOA, ALYREF, ANP32B, ANXA1, ANXA2, AP2A1, AP2A2, AP2B1, AP2M1, APEX1, APOBEC3C,
ARF6, ARHGEF1, ARL2, ARPC3, ARPC4, ATP5F1A, ATP5F1B, ATP5F1C, ATP6V1B2, BAG2, BAG3, BAG6, BMP2K, BRCA1, BROX, BZW2, C1QBP, CACYBP, CAND1, CAP1, CAPZA1, CAPZA2, CAPZB, CBX3, CCT2,
CCT4, CCT5, CELF2, CFL1, CKAP5, CLIC2, CLIC5, CLNS1A, CLTB, CLTC, CNN2, CNOT1, COMT, COPB1, COPE, CORO1B, CORO1C, CPNE1, CPSF6, CPSF7, CSNK2A1, CSNK2B, CUL1, DAB2, DDX1,
DDX18, DDX47, DDX6, DHX15, DHX30, DIAPH1, DIMT1, DLD, DNAJB1, E2F1, ECPAS, EEF1B2, EEF2, EFTUD2, EHD4, EIF2S3, EIF3B, EIF3F, EIF3K, EIF4A1, EIF4H, EIF5, EIF5B, ELAVL1, EMG1,
ENO1, EPB41, EPN1, EPS15, ERLIN2, ESYT1, ESYT2, FARSB, FAU, FDFT1, FEN1, FERMT3, FLNA, FLNB, FLOT1, FLOT2, FN1, FSCN1, FUS, G6PD, GALE, GAR1, GART, GDI2, GLRX3,
GLUD1, GMPS, GNAI3, GSTK1, GSTO1, GTPBP4, H1-5, H2AC1, H2AZ2, H2BC11, H2BC12L, HADHA, HDAC1, HMGA1, HMGB1, HMGB2, HNRNPDL, HNRNPF, HNRNPH2, HNRNPK, HSPA1B, HSPA5, HSPG2, IDI1, IGF2BP3,
IGF2R, ILF3, ILK, IMPDH2, IPO4, IPO5, IQGAP1, ITGA4, ITGA5, ITGAV, ITGB1, KANK2, KARS1, KIDINS220, KPNA2, KPNB1, KRT1, KRT10, KRT18, KRT2, KRT31, KRT5, LASP1, LCP1, LDHA,
LDHB, LGALS1, LRBA, LRRC59, LRRK2, LSM12, MACF1, MAP4, MAPRE1, MAX, MCM2, MCM3, MCM6, MDH2, MDN1, MPP1, MRPL13, MRPS23, MRPS28, MRPS34, MRPS6, MRTO4, MSN, MYC, MYH10,
MYH9, MYL12B, MYL4, MYL6, NAA15, NACA, NAPA, NAPG, NARS1, NAT10, NCBP1, NDUFA2, NDUFA5, NDUFA9, NDUFS3, NDUFV2, NECAP2, NHP2, NOL3, NOP58, NPM1, NUCLEOLIN, NUP155, NUP205, NUP210,
OLA1, PA2G4, PAFAH1B2, PAICS, PCNA, PDAP1, PDCD10, PDCD5, PDHB, PDIA6, PDLIM5, PELP1, PFKL, PFKP, PGAM5, PGK1, PHB1, PHGDH, PI4KA, PICALM, PKM, POLR1C, POLR2C, POMP, PPARD,
PPID, PPP1CA, PPP2CA, PPP2R1A, PRDX3, PRDX6, PRKCB, PRMT1, PRMT5, PRPF19, PRPF4, PRPS2, PSMA2, PSMA5, PSMA6, PSMA7, PSMB1, PSMB2, PSMB3, PSMB5, PSMC6, PSMD11, PSMD13, PSMG2, PSMG3,
PTGES3, PUF60, QARS, QKI, RAB10, RAB11B, RAB35, RAB5C, RAB7A, RAC1, RAE1, RALY, RAP1B, RAP2B, RBBP4, RBM12, RCC1, RCC2, RNH1, RPA1, RPA2, RPL10A, RPL12, RPL13A, RPL14,
RPL15, RPL21, RPL23A, RPL24, RPL27A, RPL28, RPL29, RPL31, RPL35, RPL36, RPL4, RPL5, RPL6, RPL7, RPL8, RPLP2, RPN1, RPS10, RPS15, RPS16, RPS23, RPS24, RPS25, RPS26, RPS7,
RSU1, RTCB, RTRAF, RUVBL2, SAR1A, SCRIB, SEC22B, SEC23A, SEC23B, SEC24C, SEC61B, SEM1, SEPTIN2, SEPTIN9, SET, SF1, SF3A3, SF3B1, SIPA1, SLC25A1, SLC3A2, SMAP2, SMCHD1, SNAP23, SND1,
SNRNP70, SNRPA, SNRPB, SNRPD3, SNRPE, SNU13, SPTBN1, SRI, SRP14, SRSF1, SRSF3, SRSF9, SSB, SSBP1, ST13, STIP1, STOM, STON2, STX4, STXBP3, SUB1, SUMO2, SUPT5H, SYNCRIP, TAF1,
TARS1, TFAM, TFRC, TGM2, TK1, TKT, TLN1, TPM3, TPR, TRAP1, TTC9C, TTLL12, TUBB4B, TUBB6, U2AF1, UBC, UBD, UBE2L3, UBE2M, UBE2N, USP15, USP39, VAPA, VASP, VCL,
VPS26A, VPS28, VPS35, XPO1, XRCC5, XRCC6, YBX1, YES1, YTHDF2, YWHAB, YWHAE, YWHAG, YWHAH, YWHAQ, YWHAZ, ZW10, ZYX
